Organism: Candida tropicalis MYA-3404
Source: Gene Ontology annotations
Aspect: molecular function
Evidence codes: IEA electronic annotation

Genes annotated directly: enables, IEA (6):
DAD2, KEM1, ASE1, KIP3, CTRG_04117, RAT1

GO term: microtubule binding
Binding to a microtubule, a filament composed of tubulin monomers.
Identifier: GO:0008017
Parent terms: is a tubulin binding
